GO term: D-ribulose-phosphate 3-epimerase activity
Species: Escherichia coli K-12
Database: Gene Ontology annotations
Description: Catalysis of the reaction: D-ribulose 5-phosphate = D-xylulose 5-phosphate.
Identifier: GO:0004750
Parent terms: is a racemase and epimerase activity, acting on carbohydrates and derivatives
Aspect: molecular function
Evidence codes: IBA biological aspect of ancestor; IDA direct assay; IEA electronic annotation; IMP mutant phenotype

Genes annotated directly (3):
- alsE (D-allulose-6-phosphate 3-epimerase): enables, IBA
- rpe (ribulose-phosphate 3-epimerase): enables, IDA PMID:21402925; IMP PMID:9729441; IEA; IBA
- sgcE (putative epimerase SgcE): enables, IBA
